Set: Composite Lymphoma
Species: Homo sapiens
Database: Harmonizome dataset DisGeNET Gene-Disease Associations
Description: A lymphoma that begins in cells of the immune system in which different types of lymphoma cells occur at the same time. (Human Disease Ontology, DOID_5820)
Link: https://www.disgenet.org/browser/0/1/0/C0545080
Set type: disease
Association: gene-disease associations curated from genetic association studies
Measurement: genetic association by data aggregation from genome-wide association and other genetic association studies

Genes (11):
MDM2, IGH, FOXP1, LOC102724971, BCL2, LAIR1, BCL6, MYC, LOC102723407, LOC105379528, REL
